# synaptic vesicle docking

Organism: Homo sapiens
Source: SynGO

Annotated genes (5):
- PPFIA3 (PPFI scaffold protein A3): PMID 29439199 (cultneuron, em, knockout)
- RIMS2 (regulating synaptic membrane exocytosis 2): PMID 21241895 (cultneuron, em, knockout)
- VAMP2 (vesicle associated membrane protein 2): PMID 25374362 (cultneuron, em, knockout, antibody)
- CTBP2 (C-terminal binding protein 2): PMID 26929012 (intacttissue, em, knockout)
- RIMS1 (regulating synaptic membrane exocytosis 1): PMID 21241895 (cultneuron, em, knockout)

GO term: GO:0016081
